Organism: Homo sapiens
Source: miEAA, miRWalk GO mature

microRNAs (34):
- hsa-miR-335-5p
- hsa-miR-140-5p
- hsa-miR-19b-3p
- hsa-miR-24-3p
- hsa-miR-302b-3p
- hsa-let-7c-5p
- hsa-miR-20a-5p
- hsa-miR-128-3p
- hsa-miR-155-5p
- hsa-miR-200b-3p
- hsa-miR-101-3p
- hsa-miR-652-3p
- hsa-miR-324-5p
- hsa-miR-484
- hsa-miR-372-3p
- hsa-miR-17-5p
- hsa-miR-142-3p
- hsa-miR-744-5p
- hsa-let-7d-5p
- hsa-miR-98-5p
- hsa-miR-130b-3p
- hsa-miR-590-5p
- hsa-let-7c
- hsa-miR-124-3p
- hsa-miR-21-5p
- hsa-miR-200a-3p
- hsa-miR-204-5p
- hsa-miR-92a-3p
- hsa-miR-93-5p
- hsa-miR-18a-5p
- hsa-miR-125a-5p
- hsa-miR-633
- hsa-miR-19a-3p
- hsa-miR-26a-5p

microRNA set: GO0070723 response to cholesterol
